Organism: Schizosaccharomyces pombe
Source: Gene Ontology annotations
Aspect: cellular component
Evidence codes: IDA direct assay

Genes annotated directly (3):
- mei2 (RNA-binding protein Mei2): part of, IDA PMID:17046992
- ste11 (DNA-binding transcription factor Ste11): part of, IDA PMID:17046992
- tor2 (TORC1 serine/threonine protein kinase Tor2): part of, IDA PMID:17046992

GO term: Tor2-Mei2-Ste11 complex
A protein complex that contains the transcription factor Ste11 and the RNA binding protein Mei2; involved in regulation of conjugation in fission yeast.
Identifier: GO:0034064
Parent terms: is a nuclear protein-containing complex
